Organism: Xenopus tropicalis
Source: Xenbase phenotype annotations

Genes whose perturbation gives this phenotype (1):
- ddx3x (DEAD-box helicase 3 X-linked): morpholino injection PMID:33318149

Phenotype: abnormal cartilage tissue morphology
Any unspecified morphological anomaly of the cartilage tissue, such as, for example, abnormal shape or colour.
Identifier: XPO:0102106
Synonyms: abnormal morphology of cartilage tissue
